Organism: Macaca mulatta
Source: Gene Ontology annotations
Aspect: cellular component
Evidence codes: IBA biological aspect of ancestor; IEA electronic annotation

Genes annotated directly (1):
- YJU2 (YJU2 splicing factor homolog): part of, IEA; IBA

Genes annotated directly: part of, IEA (60):
AQR, BCAS2, BUD13, BUD31, CACTIN, CASC3, CDC40, CDC5L, CIRSR, CRNKL1, CWC15, CWC22, CWC25, DHX16, DHX38, DHX8, EFTUD2, EIF4A3, FAM32A, FRG1, ISY1, KIN, MAGOH, MAGOHB, PHF5A,
PLRG1, PPIE, PPIL1, PPIL2, PPIL4, PPWD1, PRPF19, PRPF8, RBM22, RBM8A, RBMX2, SF3A1, SF3A2, SF3A3, SF3B1, SF3B2, SF3B3, SF3B4, SF3B6, SLU7, SNIP1, SNRNP200, SNRNP40, SNRPA1, SNRPB,
SNRPB2, SNRPD1, SNRPD2, SNRPG, SNW1, SRRM1, SRRM2, SYF2, WDR70, XAB2

GO term: U2-type catalytic step 1 spliceosome
A spliceosomal complex that is formed by the displacement of the U1 and U4 snRNPs from the precatalytic spliceosome; the U2, U5 and U6 snRNPs remain associated with the mRNA. This complex, sometimes called the activated spliceosome, is the catalytically active form of the spliceosome, and includes many proteins in addition to those found in the U2, and U5 and U6 snRNPs.
Identifier: GO:0071006
Synonyms: major catalytic step 1 spliceosome; U2-type activated spliceosome
Parent terms: is a U2-type spliceosomal complex; is a catalytic step 1 spliceosome
